Compound: Repaglinide
Species: Homo sapiens
Database: DSigDB
Evidence: approved drug, PubChem bioassay activity

Targets (6):
- ABCC8 (ATP binding cassette subfamily C member 8): Kd 0.05 uM; IC50 0.106 uM
- SLC22A1 (solute carrier family 22 member 1): IC50 9.2 uM
- KCNJ11 (potassium inwardly rectifying channel subfamily J member 11)
- NR3C1 (nuclear receptor subfamily 3 group C member 1): Ratio Potency (uM) 5.74128 uM; Potency 8.1098 uM
- AR (androgen receptor): Potency 11.3588 uM
- DRD3 (dopamine receptor D3)
